Phenotype: anterior chamber eye
Species: Danio rerio
Database: ZFIN single-gene phenotypes, by affected structure or process
Description: The space between the cornea and lens in the anterior segment of the eye where the aqueous humor is located.
Identifier: ZFA:0005876
Parent terms: is a anatomical entity; is a anatomical space; part of anterior segment eye
Child terms with annotated genes: aqueous humor (2)
Aspect: zebrafish anatomy

Genes whose perturbation gives this phenotype (5):
- fbn1 (fibrillin 1): (increased depth) fbn1<re12/re12> ZDB-PUB-220315-30
- lrp2a (low density lipoprotein receptor-related protein 2a): (increased depth) lrp2a<mw90/mw90> ZDB-PUB-190830-6
- mab21l1 (mab-21-like 1): (increased size) mab21l1<mw714/mw714> ZDB-PUB-210212-8
- pitx2 (paired-like homeodomain 2): (absent) pitx2<mw709/mw709> ZDB-PUB-180306-7; (decreased size) pitx2<mw709/mw709> ZDB-PUB-180306-7; (morphology) pitx2<mw709/mw709> ZDB-PUB-180306-7
- surf1 (SURF1 cytochrome c oxidase assembly factor): (decreased size) surf1<cri1/cri1> ZDB-PUB-230217-33
